MP_ABNORMAL_BONE_TRABECULA_MORPHOLOGY
Mus musculus, MSigDB 2026.2.Mm, Mammalian Phenotype Ontology

any structural anomaly of the network of intersecting plates and spicules in cancellous bone which form a meshwork of intercommunicating spaces filled with blood vessels and marrow; in mature bone, the trabeculae are aligned in parallel with the lines of major compressive or tensile force

Exact source: MP:0010867

Members (139):
Col1a1, Idua, Sost, Cebpb, Gas5, Fblim1, Csf1, Npr2, Hfe, Naca, Fam20c, Chsy1, Ncor2, Dmp1, Xylt1, Col2a1, Clec11a, Ccr2, Tnfrsf11a, Ctsk, Slc5a2, Abcb4, Clcn7, Ciita, Runx2,
Slc39a13, Lgals3, Mgp, Stim1, Gt(ROSA)26Sor, Slc39a14, Sh3bp2, Ifngr1, Suco, Bbln, Cthrc1, Apoe, Gna11, Plekhm1, Tnfrsf11b, Mir188, Twsg1, Nbr1, Tm4sf19, Tmem64, Zbtb40, Inpp5d, Eif4e3, Phospho1, Ror2,
Pls3, Ptpn2, Zfp467, F2r, Fos, Il10, Ibsp, Npr3, Ifitm5, Rin3, Cd68, Smpd3, Akr1a1, Mtnr1a, Ly6a, Fbn1, Tyrobp, Itln1, Nlrp3, Pdia3, Pax8, Ptpre, Gata1, Galnt3, Alpl,
Abhd5, Galc, Ccn3, Lrp5, Igf2, Mir185, Npffr2, Socs2, Tead3, Inpp4b, Lmna, Fgfr3, Tmem119, Klf10, Serpinf1, Adipoq, Cyp19a1, Cav1, Pthlh, Notch2, Tshr, Acbd5, Lrp4, Fzd9, Kl,
Lrrk1, Siglec15, Mia3, Rps6ka3, Cnot3, Terc, Ano5, Notch3, Sfrp4, Mcph1, Idh2, Scube2, Gulp1, Son, Atf4, Tars3, Clec2d, Src, Tent5a, Tnfsf11, Fig4, Cxxc5, Sbno2, Jak1, Thra,
Agtr2, Sqstm1, Hivep3, Farp2, Slc5a1, Cldn18, Wwox, P3h1, Snx10, Mecom, Col1a2, Ppib, Rassf2, Jdp2
